polyketide synthase complex
Homo sapiens, Harmonizome dataset COMPARTMENTS Text-mining Protein Localization Evidence Scores

A protein complex that carries out enzymatic reactions involved in the biosynthesis of polyketides, any of a diverse group of natural products synthesized via linear poly-beta-ketones. (Gene Ontology, GO_0034081)

Set type: cellular component
Association: protein-cellular component associations from automated text-mining of biomedical literature
Measurement: association by text-mining

Genes (161):
NDUFAB1, OXSM, FASN, PROK2, ARMC1, ACP6, AASDHPPT, KARS1, ARAF, CYP20A1, MCAT, PROK1, ACP5, MCEE, LLPH, CDAN1, PKLR, PKM, MED12, RNF34, CYCS, KLHL25, FBXO38, HSD17B4, GPT,
COASY, POLD2, FDXR, DECR1, AKNA, PPIG, TEX2, OXSR1, PKDCC, AFM, TOX, PROKR1, CSNK2A1, ACSM3, PRAMEF9, GLYATL1, C1QTNF12, SLITRK1, PCDHGA10, CYP3A4, PRAMEF12, MMUT, PAGE5, UGT2B7, GAPDHS,
ABCG4, PSD, ACP1, CFC1, PDSS1, CDK18, NACA, MTFMT, NANS, CALN1, SLCO1B3, SCOC, OTC, CHKA, TNRC6A, ELF3, PPP3R2, ACADM, CSNK2B, ACP2, BLM, LRAT, MRS2, SLURP1, SLK,
ASNS, ATAD3C, ORM1, CSN1S1, NMT1, HSP90AA1, FA2H, ALB, PKN2, FBXO7, PIK3C2A, LCN1, IL18RAP, FKBP1A, SOS2, PTPA, GPS2, ZNF79, FDFT1, LMLN, CC2D2A, RIOK2, RRM1, RDH11, PIM3,
PPM1A, MTRR, PPT1, POLD1, RTN4R, EDC3, APEH, ABCB1, USP5, MGAM, PTGDR2, PLOD2, IGH, PIM1, EGFR, MAD2L2, NLN, HMGCS1, SGCE, SLC37A4, STYK1, EPHA7, CYP2B6, POMP, BLVRB,
HYLS1, IARS1, FAU, ST8SIA2, PCYT1A, PIK3R1, ABCG2, HOXA1, MET, DPEP1, SHC2, STK25, DSG1, SLCO2B1, HTR3A, COPA, PSCA, CSF3, CYP2C8, PGLS, RSPO1, ABCC2, ACADS, DRD3, OAZ1,
CABIN1, PRLH, CYP2J2, TXNL1, CA1, SENP1, NRAS, RPGR, ERBB3, MTM1, SERPINA4
